Organism: Sus scrofa
Source: Gene Ontology annotations
Aspect: biological process
Evidence codes: IEA electronic annotation

Genes annotated directly (1):
- CIB1 (calcium and integrin binding 1): involved in, IEA

GO term: endomitotic cell cycle
A mitotic cell cycle in which chromosomes are replicated and sister chromatids separate, but spindle formation, nuclear membrane breakdown and nuclear division do not occur, resulting in an increased number of chromosomes in the cell.
Identifier: GO:0007113
Parent terms: is a mitotic cell cycle
